# ONECUT1 (one cut homeobox 1)

Organism: Homo sapiens
Source: ChEA3, GTEx co-expression library
Content: the 300 genes whose expression follows the factor's most closely across GTEx samples

Co-expressed genes (300):
SERPINA4, LINC02532, ARSL, SLC43A1, HPN, NR5A2, SARDH, SLC39A5, ERICH5, EVA1A, LINC01942, FOXA3, SCLY, F11, GATM, LINC00543, CBS, SLC25A15, PRDX4, MBL1P, TM4SF4, GJB1, SRPRB, SPINK1, PDX1,
KIRREL2, CEL, ACTR3C, CPB1, PNLIPRP1, PGCKA1, CELA3A, KLK1, LARP1B, CPA1, RBPJL, EPB41L4B, PTF1A, PRSS3, CFTR, TPST2, SEL1L, SLC37A4, CTRB1, GP2, CHST4, SCTR, CUZD1, PLA2G1B, ABCC6,
HNF1A, CTRB2, SLC33A1, SERPINI2, FOXA2, CTRL, CPA2, PRSS1, GLS2, IL22RA1, GSTA2, FGL1, SYCN, CLPS, RHOXF1P1, TMEM97, BHLHA15, CELA3B, LINC01829, INS, CMTM8, DNAJC22, PROX1, HABP2, SLC39A14,
A1CF, CTRC, SYVN1, DNAJB9, SLC38A3, SEC16B, AMBP, C5, SEC61B, CELP, CELA2A, PKHD1, CELA2B, FBXW12, GNMT, VAV2, AFMID, TTR, ERP27, SLC17A4, FKBP11, AQP12B, TMED11P, CCDC198, GCAT,
PDIA2, ERO1B, SRPRA, SERPINA6, ANXA4, ACP2, TECPR1, LINC00339, MIR621, GGCX, HSD17B8, CA5A, HPN-AS1, VTN, LHFPL5, F2, GCKR, AMY2B, ITIH4, MAT1A, ITIH1, GRB14, REG1A, A1BG, XYLB,
MNX1, LGR4, C6, NR0B2, GOLT1A, GCG, ALG5, ALB, MNX1-AS2, ANKRD62, TP53INP1, C4BPB, DCAF11, SLC38A5, SERPINC1, CYB5A, APOA2, PNLIP, DDT, HPX, SERPINF2, APCS, APOH, PON3, ALG2,
PBLD, TFR2, CPB2, UNC5CL, ONECUT2, CRYZ, SHC2, FURIN, PSMD6, C8A, CPN2, MAP3K21, C8B, TRPV6, MASP2, AQP12A, AHSG, GC, MIR587, ASGR2, HRG, SLC30A8, NADK2, ASGR1, SLC4A4,
PLG, ORM2, MPV17L, C8G, TIMCC, PLGLA, GAS2, MST1, BNIP3, ITIH2, RRBP1, ASL, SERP1, SLC13A5, F7, SERPIND1, RNF186, PLGLB2, KNG1, PROC, N4BP2, SLC30A2, KLKB1, DECR2, ZFPM1,
F9, ABCC6P1, SLC17A2, F12, DMRTA1, CYP8B1, GUCA1C, HGD, CFHR2, SERPINA10, DCDC2, HAAO, ANGPTL3, ABCG8, CPS1, UBA5, FAAH2, SLC27A5, SPSB4, GLTPD2, LIPC, ANG, AMY2A, CHDH, AGXT,
APOC4, HOMER2, DERL2, STEAP3, CLDN10, PPP2R2D, APOM, P4HB, PLPP6, SERPINA11, NEURL3, ENKD1, PLPP5, ODR4, HAO1, NPC1L1, SLC27A2, CFI, SPRYD4, INHBC, HPD, UGT2B15, DBH-AS1, SMLR1, HISLA,
ALDH8A1, PGLYRP2, IGFALS, SAA4, CYP2E1, SLC38A10, GRB10, ARPIN, SLC22A9, SLC38A4, G6PC1, PCBD1, ATF5, PON1, PAH, PALM3, RAB17, INHBE, C4BPA, SLC22A25, HSD17B2, BAAT, CYP4V2, DAP, CYP2D6,
ABCB4, ABCG5, RPH3AL, GPR119, SEPSECS, SERPINA7, THPO, F13B, OR6M1, KCNK16, SLC22A1, SLCO1B1, MPST, ITIH3, APOC2, CFTR-AS1, CYP4F11, OR6T1, AMDHD1, LMF2, PPP2R1B, GLP1R, FAM3B, TMED2, DHTKD1
